Phenotype: late stage egg laid
Species: Caenorhabditis elegans
Database: WormBase phenotype annotations
Description: The eggs being deposited by adults are of a later developmental stage, compared to control. In C. elegans, this is likely to be a consequence of delayed active egg-laying periods.
Identifier: WBPhenotype:0001483
Parent terms: is a retarded heterochronic variations; is a egg retention

Genes whose perturbation gives this phenotype (5):
- egl-4 (cGMP-dependent protein kinase;cGMP-dependent protein kinase egl-4): (allele) WBPaper00004310
- egl-6 (G-protein coupled receptors family 1 profile domain-containing protein): (allele) WBPaper00032201
- grk-2 (G protein-coupled receptor kinase 2): (allele) WBPaper00050796
- phm-2 (Pharyngeal muscle protein 2): (allele) WBPaper00038523
- W02B3.8 (ncRNA): (allele) WBPaper00050796
